Organism: Arabidopsis thaliana
Source: Gene Ontology annotations
Aspect: molecular function
Evidence codes: IDA direct assay; IEA electronic annotation

Genes annotated directly (1):
- SDR1 (NAD(P)-binding Rossmann-fold superfamily protein): enables, IDA PMID:18599651; IEA

GO term: (+)-neomenthol dehydrogenase activity
Catalysis of the reaction: (+)-neomenthol + NADP+ = (2S,5R)-menthone + H+ + NADPH.
Identifier: GO:0047501
Parent terms: is a oxidoreductase activity, acting on the CH-OH group of donors, NAD or NADP as acceptor
